Schizosaccharomyces octosporus: curated Gene Ontology annotations
Source: UniProt-GOA
Evidence codes: ISS sequence or structural similarity

mitochondrial inner membrane (cellular component, GO:0005743)
- cob (Cytochrome b): located in, ISS
